GO term: chlamydospore formation
Species: Candida dubliniensis CD36
Database: Gene Ontology annotations
Description: The process whose specific outcome is the progression of the chlamydospore over time, from its formation to the mature structure. A chlamydospores is a mitotic (asexual) one-celled spore, produced primarily for survival, not dispersal, originating endogenously and singly within part of a pre-existing cell and possessing an inner secondary and often thickened cell wall. An example of this is found in Candida albicans.
Identifier: GO:0001410
Synonyms: chlamydospore development
Parent terms: is a asexual sporulation resulting in formation of a cellular spore; is a cell development
Aspect: biological process
Evidence codes: IMP mutant phenotype

Genes annotated directly (5):
- CDA2 (chitin deacetylase): acts upstream of or within, IMP PMID:33910989
- CHS3 (chitin synthase): acts upstream of or within, IMP PMID:33910989
- MUM3 (uncharacterized protein): acts upstream of or within, IMP PMID:33910989
- RRT8: acts upstream of or within, IMP PMID:33910989
- SRT1 (ditrans,polycis-polyprenyl diphosphate synthase): acts upstream of or within, IMP PMID:33910989
